Organism: Homo sapiens
Source: Rat Genome Database disease ontology annotations
Evidence codes: EXP inferred from experiment; IAGP association of genotype and phenotype; IEP expression pattern

Genes annotated directly (30):
- CC2D1A (coiled-coil and C2 domain containing 1A): IAGP from ClinVar PMID:25741868
- CFTR (CF transmembrane conductance regulator): IAGP from ClinVar PMID:10228103
- COL1A2 (collagen type I alpha 2 chain): IAGP from ClinVar PMID:16705691
- CRELD1 (CRELD disulfide isomerase 1): IAGP from ClinVar PMID:25741868
- DNAH5 (dynein axonemal heavy chain 5): IAGP from ClinVar PMID:11788826
- DOCK8 (dedicator of cytokinesis 8): IAGP from ClinVar PMID:25741868
- ELN (elastin): IAGP from ClinVar PMID:28492532
- EPG5 (ectopic P-granules 5 autophagy tethering factor): IAGP from ClinVar PMID:25741868
- FBLN1 (fibulin 1): IAGP from ClinVar PMID:25741868
- FGFR1 (fibroblast growth factor receptor 1): IAGP from ClinVar PMID:10861678
- GRIN2A (glutamate ionotropic receptor NMDA type subunit 2A): IAGP from ClinVar PMID:25741868
- GSTP1 (glutathione S-transferase pi 1): EXP from CTD PMID:18950799
- IL13 (interleukin 13): IEP PMID:18312531
- IL17A (interleukin 17A): IEP PMID:20199725
- IL4 (interleukin 4): EXP from CTD PMID:18410779
- KMT2A (lysine methyltransferase 2A): IAGP from ClinVar PMID:22795537
- LOXL3 (lysyl oxidase like 3): IAGP from ClinVar PMID:25741868
- MAGEL2 (MAGE family member L2): IAGP from ClinVar PMID:27195816
- MBTPS2 (membrane bound transcription factor peptidase, site 2): IAGP from ClinVar PMID:28492532
- MECP2 (methyl-CpG binding protein 2): IAGP from ClinVar PMID:32581362
- MMP9 (matrix metallopeptidase 9): IEP PMID:18391843
- MS4A2 (membrane spanning 4-domains A2): IAGP PMID:18269668
- PIEZO2 (piezo type mechanosensitive ion channel component 2): IAGP from ClinVar; IAGP from ClinVar PMID:25741868
- PMP22 (peripheral myelin protein 22): IAGP from ClinVar PMID:10399754
- POLR2A (RNA polymerase II subunit A): IAGP from ClinVar PMID:31353023
- POLR3A (RNA polymerase III subunit A): IAGP from ClinVar PMID:25741868
- RAC1 (Rac family small GTPase 1): IAGP from ClinVar PMID:25741868
- SLC25A46 (solute carrier family 25 member 46): IAGP from ClinVar PMID:25741868
- SMARCA4 (SWI/SNF related BAF chromatin remodeling complex subunit ATPase 4): IAGP from ClinVar PMID:25741868
- TBCK (TBC1 domain containing kinase): IAGP from ClinVar PMID:25741868

Genes annotated directly: IAGP from ClinVar (6):
MAF, DDX3X, NPR2, EFTUD2, KANSL1, SCN2A

Disease: Respiratory Sounds
Noises, normal and abnormal, heard on auscultation over any part of the RESPIRATORY TRACT.
Identifier: DOID:9003157
Synonyms: Breathing Sound; Breathing Sounds; Crackle; Crackles; Lung Sound; Lung Sounds
Parent terms: is a Respiratory Signs and Symptoms
Child terms with annotated genes: Snoring (2)
